one-carbon compound transport
Sus scrofa, Gene Ontology annotations

The directed movement of one-carbon compounds into, out of or within a cell, or between cells, by means of some agent such as a transporter or pore.

Identifier: GO:0019755
Synonyms: one carbon compound transport
Parent terms: is a transport
Child terms with annotated genes: carbon dioxide transport (5); urea transport (3); methylammonium transport (2)
Aspect: biological process
Evidence codes: IEA electronic annotation

Genes annotated directly (1):
- AQP8 (aquaporin 8): involved in, IEA

Further genes annotated to more specific terms (8):
- AQP1 (aquaporin 1)
- SLC14A2 (solute carrier family 14 member 2)
- RHBG (Rh family B glycoprotein)
- AQP3 (aquaporin 3)
- AQP5 (aquaporin 5)
- SLC14A1 (solute carrier family 14 member 1)
- RHAG (Rh associated glycoprotein)
- RHCG (Rh family C glycoprotein)
